calcitonin receptor activity
Macaca mulatta, Gene Ontology annotations

Combining with calcitonin and transmitting the signal across the membrane by activating an associated G-protein; promotes the exchange of GDP for GTP on the alpha subunit of a heterotrimeric G-protein complex.

Identifier: GO:0004948
Parent terms: is a calcitonin family receptor activity
Aspect: molecular function
Evidence codes: IBA biological aspect of ancestor; IEA electronic annotation

Genes annotated directly (2):
- CALCR (calcitonin receptor): enables, IBA; IEA
- CALCRL (calcitonin receptor like receptor): enables, IEA
